Organism: Mus musculus
Source: Gene Ontology annotations
Aspect: molecular function
Evidence codes: IBA biological aspect of ancestor; IEA electronic annotation; IMP mutant phenotype; ISO sequence orthology

Genes annotated directly (2):
- Angptl3 (angiopoietin-like 3): enables, IMP PMID:17110602; IBA; IEA; ISO
- Apoc1 (apolipoprotein C-I): enables, IBA; IEA; ISO

Genes annotated directly: enables, IEA (4):
Anxa1, Anxa2, Anxa3, Pinlyp

Further genes annotated to more specific terms (3):
- Anxa8 (annexin A8)
- Ppt1 (palmitoyl-protein thioesterase 1)
- Snap91 (synaptosomal-associated protein 91)

GO term: phospholipase inhibitor activity
Binds to and stops, prevents or reduces the activity of a phospholipase, an enzyme that catalyzes of the hydrolysis of a phospholipid.
Identifier: GO:0004859
Parent terms: is a lipase inhibitor activity
Child terms with annotated genes: phospholipase A2 inhibitor activity (5); phospholipase D inhibitor activity (1); phospholipase C inhibitor activity (1)
